# mRNA catabolic process

Organism: Homo sapiens
Source: Gene Ontology annotations
Aspect: biological process
Evidence codes: IBA biological aspect of ancestor; IDA direct assay; IEA electronic annotation; IMP mutant phenotype; ISS sequence or structural similarity; NAS non-traceable author statement; TAS traceable author statement

The chemical reactions and pathways resulting in the breakdown of mRNA, messenger RNA, which is responsible for carrying the coded genetic 'message', transcribed from DNA, to sites of protein assembly at the ribosomes.

Genes annotated directly (24):
- AGO3 (argonaute RISC catalytic component 3): involved in, IDA PMID:18771919
- AGO4 (argonaute RISC component 4): involved in, IDA PMID:18771919
- DCP2 (decapping mRNA 2): involved in, IDA PMID:21070968; IEA
- DXO (decapping exoribonuclease): involved in, IDA PMID:29601584; ISS
- ERN1 (endoplasmic reticulum to nucleus signaling 1): involved in, TAS PMID:22013210
- EXOSC3 (exosome component 3): involved in, IMP PMID:11782436
- EXOSC5 (exosome component 5): involved in, IMP PMID:11782436
- EXOSC9 (exosome component 9): involved in, IMP PMID:11782436
- HSPA1A (heat shock protein family A (Hsp70) member 1A): involved in, IDA PMID:10205060; IEA
- HSPA1B (heat shock protein family A (Hsp70) member 1B): involved in, IDA PMID:10205060; IEA
- LSM2 (LSM2 homolog, U6 small nuclear RNA and mRNA degradation associated): acts upstream of or within, IDA PMID:12515382
- LSM5 (LSM5 homolog, U6 small nuclear RNA and mRNA degradation associated): acts upstream of or within, IDA PMID:12515382
- LSM6 (LSM6 homolog, U6 small nuclear RNA and mRNA degradation associated): acts upstream of or within, IDA PMID:12515382
- MTDH (metadherin): involved in, IDA PMID:40775338
- NUDT16 (nudix hydrolase 16): involved in, IDA PMID:21070968; IDA PMID:21337011; IBA; IEA
- PNPT1 (polyribonucleotide nucleotidyltransferase 1): involved in, IDA PMID:12721301; IDA PMID:16055741; IEA
- RIDA (reactive intermediate imine deaminase A): involved in, IDA PMID:30930054; IBA
- RNH1 (ribonuclease/angiogenin inhibitor 1): involved in, NAS PMID:2081593
- SLFN14 (schlafen family member 14): involved in, IDA PMID:25996083; IBA; IEA
- SND1 (staphylococcal nuclease and tudor domain containing 1): involved in, IDA PMID:40775338; IBA
- XRN1 (5'-3' exoribonuclease 1): involved in, IDA PMID:33472058; TAS
- YTHDF2 (YTH N6-methyladenosine RNA binding protein F2): involved in, IDA PMID:27558897; IDA PMID:30559377; IDA PMID:30930054; IEA
- ZFP36 (ZFP36 zinc finger CCCH-type): acts upstream of or within, IDA PMID:10751406; IDA PMID:11782475 | involved in, IDA PMID:10330172; IDA PMID:20221403; TAS PMID:9703499
- ZFP36L2 (ZFP36 like 2 zinc finger CCCH-type): involved in, IMP PMID:34611029; ISS; IEA

Genes annotated directly: involved in, ISS; IEA (5):
- BICC1 (BicC family RNA binding protein 1)
- CNOT3 (CCR4-NOT transcription complex subunit 3)
- METTL16 (methyltransferase 16, RNA N6-adenosine)
- NANOS2 (nanos C2HC-type zinc finger 2)
- NUDT12 (nudix hydrolase 12)

Genes annotated directly: involved in, IEA (4):
CNOT9 PARN SKIC2 ZC3H12A

Genes annotated directly: involved in, IBA (5):
ANGEL1, DIS3L2, DIS3L, CNOT10, ANGEL2

Shown not to apply (1):
- NUDT16L1 (nudix hydrolase 16 like 1): involved in, IBA

Complexes and other annotated entities (1):
- Lyric-SND1 RNA regulator complex: involved in, IDA PMID:40775338

Further genes annotated to more specific terms (104):
AGO1, ATM, CNOT1, CNOT11, CNOT12, CNOT2, CNOT4, CNOT6, CNOT6L, CNOT7, CNOT8, CPSF2, CPSF3, CSDE1, CSTF2, CTIF, DCP1A, DCP1B, DCPS, DDX5, DDX6, DHX34, DIS3, EDC3, EDC4,
EIF3E, EIF4A3, EXOSC1, EXOSC10, EXOSC2, EXOSC4, EXOSC6, EXOSC7, EXOSC8, GSPT1, HBS1L, LSM1, LSM10, LSM11, LSM14B, LSM3, LSM4, LSM7, MAGOH, MAGOHB, MRTO4, MTPAP, N4BP2, NBAS, NBDY,
NCBP1, NCBP2, NCBP2L, NOCT, NT5C3B, PABPN1, PABPN1L, PAN2, PAN3, PATL1, PATL2, PDE12, PDE6C, PELO, PNLDC1, PNRC1, PNRC2, PYM1, RBM8A, RC3H1, RC3H2, RNPS1, SAMD4A, SAMD4B, SKIC3,
SKIC8, SMG1, SMG5, SMG6, SMG7, SMG8, SMG9, SNRPB, SNRPD3, SNRPE, SNRPF, SNRPG, SSB, SUPV3L1, SWT1, SYMPK, TENT2, TENT4B, TESK1, THRAP3, TUT1, TUT4, TUT7, UPF1, UPF2,
UPF3B, XRN2, ZCCHC7, ZFP36L1

Identifier: GO:0006402
Synonyms: mRNA breakdown; mRNA catabolism; mRNA degradation
Parent terms: is a RNA catabolic process; is a negative regulation of gene expression; is a mRNA metabolic process
Child terms with annotated genes: nuclear-transcribed mRNA catabolic process (117); mitochondrial mRNA catabolic process (3); polyadenylation-dependent mRNA catabolic process (1); maternal mRNA clearance (1); polyuridylation-dependent mRNA catabolic process (5)
